Set: 15026349-Table3a
Species: Homo sapiens
Database: Harmonizome dataset GeneSigDB Published Gene Signatures
Study: PMID:15026349
Link: http://genesigdb.org/genesigdb/signaturedetail.jsp?signatureId=15026349-Table3a
Set type: PubMedID
Association: gene-PubMedID associations by PubMedID of publication reporting gene signature
Measurement: association by data aggregation

Genes (51):
- TNF (tumor necrosis factor)
- NFKB2 (nuclear factor kappa B subunit 2)
- HLA-A (major histocompatibility complex, class I, A)
- BDKRB1 (bradykinin receptor B1)
- BIRC2 (baculoviral IAP repeat containing 2)
- CXCL1 (C-X-C motif chemokine ligand 1)
- MYB (MYB proto-oncogene, transcription factor)
- TAP1 (transporter 1, ATP binding cassette subfamily B member)
- NFKB1 (nuclear factor kappa B subunit 1)
- TRAF2 (TNF receptor associated factor 2)
- TNFAIP3 (TNF alpha induced protein 3)
- MYC (MYC proto-oncogene, bHLH transcription factor)
- F3 (coagulation factor III, tissue factor)
- PSMD2 (proteasome 26S subunit ubiquitin receptor, non-ATPase 2)
- HLA-B (major histocompatibility complex, class I, B)
- IL2 (interleukin 2)
- IL6 (interleukin 6)
- CSF2 (colony stimulating factor 2)
- IL1A (interleukin 1 alpha)
- HLA-C (major histocompatibility complex, class I, C)
- BCL2A1 (BCL2 related protein A1)
- PSMB9 (proteasome 20S subunit beta 9)
- HLA-F (major histocompatibility complex, class I, F)
- SOD2 (superoxide dismutase 2)
- HLA-G (major histocompatibility complex, class I, G)
- CSF1 (colony stimulating factor 1)
- ABCB1 (ATP binding cassette subfamily B member 1)
- TP53 (tumor protein p53)
- IRF1 (interferon regulatory factor 1)
- IFNB1 (interferon beta 1)
- IL12A (interleukin 12A)
- CCL20 (C-C motif chemokine ligand 20)
- HLA-E (major histocompatibility complex, class I, E)
- IL2RA (interleukin 2 receptor subunit alpha)
- TRAF1 (TNF receptor associated factor 1)
- SERPINE1 (serpin family E member 1)
- CDKN2A (cyclin dependent kinase inhibitor 2A)
- MADCAM1 (mucosal vascular addressin cell adhesion molecule 1)
- ICAM1 (intercellular adhesion molecule 1)
- PTGS2 (prostaglandin-endoperoxide synthase 2)
- VCAM1 (vascular cell adhesion molecule 1)
- MMP1 (matrix metallopeptidase 1)
- PTX3 (pentraxin 3)
- LAMB2 (laminin subunit beta 2)
- WT1 (WT1 transcription factor)
- CCND1 (cyclin D1)
- CXCL8 (C-X-C motif chemokine ligand 8)
- NFKBIA (NFKB inhibitor alpha)
- BIRC3 (baculoviral IAP repeat containing 3)
- MMP9 (matrix metallopeptidase 9)
- SELE (selectin E)
